GO term: L-arabinose metabolic process
Species: Rattus norvegicus
Database: Gene Ontology annotations
Description: The chemical reactions and pathways involving L-arabinose, the D-enantiomer of arabino-pentose. L-arabinose occurs free, e.g. in the heartwood of many conifers, and in the combined state, in both furanose and pyranose forms, as a constituent of various plant hemicelluloses, bacterial polysaccharides etc.
Identifier: GO:0046373
Synonyms: L-arabinose metabolism
Parent terms: is a arabinose metabolic process
Aspect: biological process
Evidence codes: IEA electronic annotation

Genes annotated directly (2):
- Otog (otogelin): involved in, IEA
- Otogl (otogelin-like): involved in, IEA
